GO term: positive regulation of ubiquitin protein ligase activity
Species: Candida albicans SC5314
Database: Gene Ontology annotations
Description: Any process that activates or increases the frequency, rate or extent of ubiquitin protein ligase activity.
Identifier: GO:1904668
Synonyms: positive regulation of protein ubiquitination activity; up regulation of protein ubiquitination activity; up regulation of ubiquitin ligase activity; up regulation of ubiquitin protein ligase activity; up-regulation of protein ubiquitination activity; up-regulation of ubiquitin ligase activity
Parent terms: is a positive regulation of ubiquitin-protein transferase activity; is a regulation of ubiquitin protein ligase activity
Aspect: biological process
Evidence codes: IEA electronic annotation

Genes annotated directly (3):
- CDC20 (ubiquitin-protein transferase activating protein): acts upstream of or within, IEA
- CAALFM_C304870WA (uncharacterized protein): acts upstream of or within, IEA
- CDH1 (Cdh1p): acts upstream of or within, IEA
